TBC1D32 (Homo sapiens): relations recorded in curated interaction databases

TBC1D32 interacts with ABCF2 (BioGRID) [PMID 32060556]; ACOT9 (BioGRID) [PMID 32060556]; ACSL3 (BioGRID) [PMID 32060556]; AFG3L2 (BioGRID) [PMID 32060556]; AP2M1 (BioGRID) [PMID 32060556]; AP3B1 (BioGRID) [PMID 32060556]; ARL1 (BioGRID) [PMID 32060556]; ATP2B1 (BioGRID) [PMID 32060556]; ATP5F1D (BioGRID) [PMID 32060556]; AURKB (BioGRID) [PMID 32060556]; BAG5 (BioGRID) [PMID 32060556]; BAG6 (BioGRID) [PMID 32060556]; BAZ1A (BioGRID) [PMID 32060556]; CDIPT (BioGRID) [PMID 32060556]; CDK7 (IntAct/BioGRID) [PMID 26186194, 28514442, 33961781]; CENPV (BioGRID) [PMID 32060556]; CFAP20 (IntAct/BioGRID) [PMID 27173435, 28514442, 33961781]; DHCR7 (BioGRID) [PMID 32060556]; DHFR (BioGRID) [PMID 32060556]; DLAT (BioGRID) [PMID 32060556]; DNAAF10 (BioGRID) [PMID 32060556]; DNAH10 (BioGRID) [PMID 32060556]; DNAJC9 (BioGRID) [PMID 32060556]; DPM1 (BioGRID) [PMID 32060556]; ERC1 (BioGRID) [PMID 32060556].
TBC1D32 interacts with ESYT2 (BioGRID) [PMID 32060556]; FAM149B1 (IntAct/BioGRID) [PMID 26186194, 28514442, 33961781]; FANCI (BioGRID) [PMID 32060556]; FAR1 (BioGRID) [PMID 32060556]; FKBP8 (BioGRID) [PMID 32060556]; FOXJ1 (IntAct/BioGRID) [PMID 25609649, 28514442, 33961781]; GADD45GIP1 (BioGRID) [PMID 32060556]; H1-5 (IntAct/BioGRID) [PMID 30021884]; HAX1 (BioGRID) [PMID 32060556]; HDAC1 (IntAct/BioGRID) [PMID 27173435, 32060556]; HSD17B12 (BioGRID) [PMID 32060556]; HSPBP1 (BioGRID) [PMID 32060556]; ILVBL (BioGRID) [PMID 32060556]; KCMF1 (BioGRID) [PMID 32060556]; KDELR2 (BioGRID) [PMID 32060556]; LANCL1 (BioGRID) [PMID 32060556]; LIN28B (BioGRID) [PMID 32060556]; MAD2L1 (BioGRID) [PMID 32060556]; MAP7D1 (BioGRID) [PMID 32060556]; MKRN2 (BioGRID) [PMID 32060556]; MPDU1 (BioGRID) [PMID 32060556]; MRPS2 (BioGRID) [PMID 32060556]; MRPS22 (BioGRID) [PMID 32060556]; MT-ATP6 (BioGRID) [PMID 32060556]; MYC (BioGRID) [PMID 35013218].
TBC1D32 interacts with MYCN (BioGRID) [PMID 35013218]; NAMPT (BioGRID) [PMID 32060556]; NAV1 (BioGRID) [PMID 32060556]; NDUFA10 (BioGRID) [PMID 32060556]; NDUFA4 (BioGRID) [PMID 32060556]; NR3C1 (BioGRID) [PMID 31182584]; NUDCD2 (BioGRID) [PMID 32060556]; RAB18 (BioGRID) [PMID 32060556]; RAB21 (BioGRID) [PMID 32060556]; RAB6A (BioGRID) [PMID 32060556]; RB1CC1 (IntAct) [PMID 20562859]; RBFOX2 (BioGRID) [PMID 32060556]; RFX3 (IntAct/BioGRID) [PMID 27173435]; RHOT2 (BioGRID) [PMID 32060556]; RRM2B (BioGRID) [PMID 32060556]; SCO2 (BioGRID) [PMID 32060556]; SEC61A1 (BioGRID) [PMID 32060556]; SENP3 (BioGRID) [PMID 32060556]; SFSWAP (BioGRID) [PMID 33961781]; SFXN1 (BioGRID) [PMID 32060556]; SFXN4 (BioGRID) [PMID 32060556]; SLC25A10 (BioGRID) [PMID 32060556]; SLC7A5 (BioGRID) [PMID 32060556]; SLC9A6 (IntAct/BioGRID) [PMID 28514442, 33961781]; SMARCA1 (BioGRID) [PMID 32060556].
TBC1D32 interacts with SPOUT1 (BioGRID) [PMID 32060556]; SRPRB (BioGRID) [PMID 32060556]; STT3A (BioGRID) [PMID 32060556]; SUGT1 (BioGRID) [PMID 32060556]; SVIL (BioGRID) [PMID 32060556]; TDP2 (BioGRID) [PMID 32060556]; TIMM21 (BioGRID) [PMID 32060556]; TIMM44 (BioGRID) [PMID 32060556]; TMEM33 (BioGRID) [PMID 32060556]; TOMM22 (BioGRID) [PMID 32060556]; UBE2D3 (BioGRID) [PMID 32060556]; UBR4 (BioGRID) [PMID 32060556]; UHRF1 (BioGRID) [PMID 32060556]; UQCRFS1 (BioGRID) [PMID 32060556]; URI1 (BioGRID) [PMID 32060556]; UXT (BioGRID) [PMID 32060556]; XYLT2 (IntAct/BioGRID) [PMID 27173435]; YTHDF3 (BioGRID) [PMID 32060556].